# response to calcium ion (GO:0051592)

Organism: Caenorhabditis elegans
Source: WormEnrichr library GO Biological Process GeneRIF
Set type: genes linked to the term through PubMed papers that mention both

Genes (10):
glit-1, ocr-2, hmg-1.2, shn-1, hsp-16.1, egl-19, lite-1, crt-1, gur-3, crh-1
